Organism: Homo sapiens
Source: miEAA, GO Annotations indirect mature (part 2 of 2)

microRNAs, continued:
hsa-miR-3185, hsa-miR-6760-5p, hsa-miR-4496, hsa-miR-6765-3p, hsa-miR-4688, hsa-miR-655-5p, hsa-miR-186-5p, hsa-miR-34b-3p, hsa-miR-339-5p, hsa-miR-7156-3p, hsa-miR-196a-5p, hsa-miR-4327, hsa-miR-7852-3p, hsa-miR-190a-3p, hsa-miR-1252-3p, hsa-miR-214-3p, hsa-miR-4664-3p, hsa-miR-6133, hsa-miR-3911, hsa-miR-6716-5p, hsa-miR-6786-5p, hsa-miR-6511a-5p, hsa-miR-4690-3p, hsa-miR-223-5p, hsa-miR-4482-5p,
hsa-miR-3671, hsa-miR-4780, hsa-miR-3176, hsa-miR-4763-5p, hsa-miR-520f-3p, hsa-miR-3611, hsa-miR-183-5p, hsa-miR-4418, hsa-miR-137-3p, hsa-miR-8073, hsa-miR-1260a, hsa-miR-3613-3p, hsa-miR-208b-3p, hsa-miR-6762-5p, hsa-miR-485-5p, hsa-miR-885-3p, hsa-miR-325, hsa-miR-4684-5p, hsa-miR-548ar-3p, hsa-miR-125a-3p, hsa-miR-549a-3p, hsa-miR-4786-3p, hsa-miR-532-5p, hsa-miR-3131, hsa-miR-6750-5p,
hsa-miR-122b-5p, hsa-miR-548ag, hsa-miR-521, hsa-miR-26b-5p, hsa-miR-661, hsa-miR-1247-5p, hsa-miR-515-5p, hsa-miR-2114-5p, hsa-miR-4646-3p, hsa-miR-6894-5p, hsa-miR-7106-5p, hsa-miR-6503-3p, hsa-miR-197-3p, hsa-miR-6748-3p, hsa-miR-30a-3p, hsa-miR-3692-3p, hsa-miR-4531, hsa-miR-3620-3p, hsa-miR-548i, hsa-miR-4281, hsa-miR-4319, hsa-miR-548d-3p, hsa-miR-1285-5p, hsa-miR-671-3p, hsa-miR-4771,
hsa-miR-6072, hsa-miR-4659b-3p, hsa-miR-3180-3p, hsa-miR-6778-5p, hsa-miR-6775-5p, hsa-miR-4540, hsa-miR-3074-3p, hsa-miR-3200-3p, hsa-miR-6870-3p, hsa-miR-645, hsa-miR-376c-5p, hsa-miR-4797-5p, hsa-miR-4715-3p, hsa-miR-6805-5p, hsa-miR-6722-3p, hsa-miR-302d-3p, hsa-miR-331-3p, hsa-miR-1538, hsa-let-7a-2-3p, hsa-miR-4770, hsa-miR-555, hsa-miR-411-3p, hsa-miR-3672, hsa-miR-197-5p, hsa-miR-542-3p,
hsa-miR-1972, hsa-miR-539-5p, hsa-miR-6505-3p, hsa-miR-3120-5p, hsa-miR-3928-3p, hsa-miR-519c-3p, hsa-miR-212-3p, hsa-miR-450b-5p, hsa-miR-4525, hsa-miR-4449, hsa-miR-4307, hsa-miR-621, hsa-miR-4740-5p, hsa-miR-151b, hsa-miR-8083, hsa-miR-6887-5p, hsa-miR-4655-5p, hsa-miR-6833-3p, hsa-miR-548t-5p, hsa-miR-6892-3p, hsa-miR-652-5p, hsa-miR-24-1-5p, hsa-miR-6790-5p, hsa-miR-346, hsa-miR-1976,
hsa-miR-3927-5p, hsa-miR-1276, hsa-miR-1247-3p, hsa-miR-7111-5p, hsa-miR-302b-3p, hsa-miR-196b-5p, hsa-miR-767-5p, hsa-miR-5197-3p, hsa-miR-187-5p, hsa-miR-4800-5p, hsa-miR-6750-3p, hsa-miR-374b-5p, hsa-miR-4295, hsa-miR-4297, hsa-miR-1255b-5p, hsa-miR-202-3p, hsa-miR-520a-3p, hsa-miR-4743-3p, hsa-miR-6849-5p, hsa-miR-8070, hsa-miR-624-5p, hsa-miR-1197, hsa-miR-664a-3p, hsa-miR-6756-3p, hsa-miR-4439,
hsa-miR-3922-5p, hsa-miR-26b-3p, hsa-miR-4674, hsa-miR-3121-3p, hsa-miR-8088, hsa-miR-3621, hsa-miR-501-5p, hsa-miR-6757-5p, hsa-miR-491-5p, hsa-miR-575, hsa-miR-7-2-3p, hsa-miR-6744-3p, hsa-miR-6782-3p, hsa-miR-17-5p, hsa-miR-6751-3p, hsa-miR-493-3p, hsa-miR-6513-5p, hsa-miR-5087, hsa-miR-3115, hsa-miR-6825-3p, hsa-miR-4735-3p, hsa-miR-5581-5p, hsa-miR-1238-5p, hsa-miR-6085, hsa-miR-331-5p,
hsa-miR-524-5p, hsa-miR-5007-5p, hsa-miR-4733-3p, hsa-miR-4713-3p, hsa-miR-3670, hsa-miR-5197-5p, hsa-miR-4635, hsa-miR-3928-5p, hsa-miR-140-3p, hsa-miR-7107-3p, hsa-miR-543, hsa-miR-582-5p, hsa-miR-618, hsa-miR-6859-5p, hsa-miR-1256, hsa-miR-548x-5p, hsa-miR-561-3p, hsa-miR-708-5p, hsa-miR-4448, hsa-miR-499a-5p, hsa-miR-7155-5p, hsa-miR-6834-5p, hsa-miR-4725-3p, hsa-miR-378e, hsa-miR-513a-3p,
hsa-miR-4433b-5p, hsa-miR-559, hsa-miR-4738-5p, hsa-miR-548au-3p, hsa-miR-125b-5p, hsa-miR-451a, hsa-miR-8485, hsa-miR-6729-5p, hsa-miR-3927-3p, hsa-miR-374a-3p, hsa-miR-1249-5p, hsa-miR-4426, hsa-miR-892c-3p, hsa-miR-1255a, hsa-miR-3622a-3p, hsa-miR-488-5p, hsa-miR-519d-3p, hsa-miR-4475, hsa-miR-6783-5p, hsa-miR-216a-3p, hsa-miR-148b-3p, hsa-miR-6875-3p, hsa-miR-4658, hsa-miR-6827-5p, hsa-miR-620,
hsa-miR-6743-5p, hsa-miR-619-5p, hsa-miR-323b-3p, hsa-miR-181b-3p, hsa-miR-133a-5p, hsa-miR-1246, hsa-miR-576-3p, hsa-miR-4699-3p, hsa-miR-1233-3p, hsa-miR-3618, hsa-miR-4472, hsa-miR-10b-3p, hsa-miR-149-5p, hsa-miR-4328, hsa-miR-656-5p, hsa-miR-409-5p, hsa-miR-6791-3p, hsa-miR-193a-5p, hsa-miR-3130-3p, hsa-miR-4262, hsa-miR-3135b, hsa-miR-636, hsa-miR-4764-5p, hsa-miR-3655, hsa-miR-874-3p,
hsa-miR-6856-5p, hsa-miR-203a-3p, hsa-miR-221-3p, hsa-miR-200b-5p, hsa-miR-138-5p, hsa-miR-4446-3p, hsa-miR-4258, hsa-miR-5681a, hsa-miR-4421, hsa-miR-3140-3p, hsa-miR-4283, hsa-miR-371a-5p, hsa-miR-585-5p, hsa-miR-3192-3p, hsa-miR-7111-3p, hsa-miR-4460, hsa-miR-151a-5p, hsa-miR-6863, hsa-miR-4708-3p, hsa-miR-4700-3p, hsa-miR-5698, hsa-miR-1200, hsa-miR-132-5p, hsa-miR-4306, hsa-miR-6793-5p,
hsa-miR-6865-5p, hsa-miR-6831-5p, hsa-miR-628-5p, hsa-miR-514b-5p, hsa-miR-4749-5p, hsa-miR-6775-3p, hsa-miR-4444, hsa-miR-1304-3p, hsa-miR-4644, hsa-miR-6832-5p, hsa-miR-6788-3p, hsa-miR-6838-3p, hsa-miR-10b-5p, hsa-miR-5089-3p, hsa-miR-1206, hsa-miR-548q, hsa-miR-3123, hsa-miR-6855-5p, hsa-miR-4277, hsa-miR-196b-3p, hsa-miR-6130, hsa-miR-6867-5p, hsa-miR-4653-3p, hsa-miR-4663, hsa-miR-4799-5p,
hsa-miR-6824-3p, hsa-miR-141-5p, hsa-miR-3677-5p, hsa-miR-433-3p, hsa-miR-5001-5p, hsa-miR-4308, hsa-miR-1226-5p, hsa-miR-7847-3p, hsa-miR-519e-5p, hsa-miR-638, hsa-miR-337-3p, hsa-miR-4722-5p, hsa-miR-1225-3p, hsa-miR-3136-5p, hsa-miR-30d-3p, hsa-miR-512-5p, hsa-miR-492, hsa-miR-320b, hsa-miR-6788-5p, hsa-miR-548ah-5p, hsa-miR-7160-5p, hsa-miR-6816-5p, hsa-miR-378a-3p, hsa-miR-3912-3p, hsa-miR-526b-5p,
hsa-miR-3654, hsa-miR-4513, hsa-miR-525-5p, hsa-miR-218-5p, hsa-miR-6132, hsa-miR-106b-5p, hsa-miR-5004-3p, hsa-miR-1290, hsa-miR-377-3p, hsa-miR-4317, hsa-miR-484, hsa-miR-5093, hsa-miR-130a-5p, hsa-let-7e-5p, hsa-miR-548o-3p, hsa-miR-520h, hsa-miR-3674, hsa-miR-20b-5p, hsa-miR-4280, hsa-miR-4279, hsa-miR-511-5p, hsa-miR-4290, hsa-miR-3192-5p, hsa-miR-182-5p, hsa-miR-4668-5p,
hsa-miR-451b, hsa-miR-6776-5p, hsa-miR-6780b-3p, hsa-miR-2909, hsa-miR-4706, hsa-miR-4678, hsa-miR-3141, hsa-miR-425-5p, hsa-miR-5193, hsa-miR-6728-3p, hsa-miR-520d-5p, hsa-miR-6855-3p, hsa-miR-4326, hsa-miR-4450, hsa-miR-4727-5p, hsa-miR-4259, hsa-miR-6813-3p, hsa-miR-449c-3p, hsa-miR-6721-5p, hsa-miR-6813-5p, hsa-miR-3132, hsa-miR-6857-3p, hsa-miR-6800-3p, hsa-miR-622, hsa-miR-99a-5p,
hsa-miR-4642, hsa-miR-92a-1-5p, hsa-miR-3147, hsa-miR-19a-5p, hsa-miR-4425, hsa-miR-3189-5p, hsa-miR-4794, hsa-miR-128-2-5p, hsa-miR-1909-3p, hsa-miR-520g-5p, hsa-miR-498-5p, hsa-miR-9500, hsa-miR-6812-3p, hsa-miR-1287-3p, hsa-let-7b-5p, hsa-miR-342-5p, hsa-miR-486-3p, hsa-miR-4733-5p, hsa-miR-4254, hsa-miR-4257, hsa-miR-6769a-5p, hsa-miR-4776-5p, hsa-miR-1-3p, hsa-miR-6790-3p, hsa-miR-6797-5p,
hsa-miR-3156-5p, hsa-miR-6731-3p, hsa-miR-5002-5p, hsa-miR-6829-5p, hsa-miR-548a-5p, hsa-miR-657, hsa-miR-133a-3p, hsa-miR-4270, hsa-miR-4506, hsa-miR-330-3p, hsa-miR-581, hsa-miR-663b, hsa-miR-4539, hsa-miR-20b-3p, hsa-miR-4691-5p, hsa-miR-1199-3p, hsa-miR-4261, hsa-miR-4515, hsa-miR-6874-3p, hsa-miR-5587-3p, hsa-miR-7152-5p, hsa-miR-1299, hsa-miR-663a, hsa-miR-4656, hsa-miR-33a-3p,
hsa-miR-4695-5p, hsa-miR-378b, hsa-miR-1273h-3p, hsa-miR-4441, hsa-miR-335-3p, hsa-miR-135b-5p, hsa-miR-937-5p, hsa-miR-3923, hsa-miR-199b-3p, hsa-miR-18b-5p, hsa-miR-302b-5p, hsa-miR-6861-5p, hsa-miR-99b-5p, hsa-miR-6794-3p, hsa-miR-299-3p, hsa-miR-6513-3p, hsa-miR-548j-3p, hsa-miR-4801, hsa-miR-1271-3p, hsa-miR-935, hsa-miR-489-3p, hsa-miR-5003-5p, hsa-miR-29a-3p, hsa-miR-539-3p, hsa-miR-561-5p,
hsa-miR-3143, hsa-miR-1301-5p, hsa-miR-6851-5p, hsa-miR-3130-5p, hsa-miR-500a-3p, hsa-miR-6872-3p, hsa-miR-3162-3p, hsa-miR-6815-5p, hsa-miR-4666a-3p, hsa-miR-1255b-2-3p, hsa-miR-506-3p, hsa-miR-487b-5p, hsa-miR-6716-3p, hsa-miR-6887-3p, hsa-miR-4779, hsa-miR-519b-3p, hsa-miR-8077, hsa-miR-191-5p, hsa-miR-208a-5p, hsa-miR-124-5p, hsa-miR-455-5p, hsa-miR-6836-3p, hsa-miR-3619-3p, hsa-miR-3910, hsa-miR-483-5p,
hsa-miR-183-3p, hsa-miR-4727-3p, hsa-miR-23a-3p, hsa-miR-4512, hsa-miR-4680-5p, hsa-miR-4764-3p, hsa-miR-3140-5p, hsa-miR-25-5p, hsa-miR-548ap-3p, hsa-miR-30d-5p, hsa-miR-4318, hsa-miR-371b-5p, hsa-miR-7515, hsa-let-7i-5p, hsa-miR-1193, hsa-miR-6820-5p, hsa-miR-4647, hsa-let-7f-1-3p, hsa-miR-199b-5p, hsa-miR-3152-3p, hsa-miR-5195-3p, hsa-miR-6791-5p, hsa-miR-568, hsa-miR-624-3p, hsa-miR-30c-2-3p,
hsa-miR-4793-3p, hsa-miR-887-3p, hsa-miR-548ao-5p, hsa-miR-367-3p, hsa-miR-140-5p, hsa-miR-6840-3p, hsa-miR-452-3p, hsa-miR-6764-3p, hsa-miR-758-5p, hsa-miR-3121-5p, hsa-miR-1237-3p, hsa-miR-6733-5p, hsa-miR-3689e, hsa-miR-4471, hsa-miR-23a-5p, hsa-miR-942-3p, hsa-miR-596, hsa-miR-190a-5p, hsa-miR-423-3p, hsa-miR-6753-3p, hsa-miR-4330, hsa-miR-513b-5p, hsa-miR-3691-5p, hsa-miR-500b-3p, hsa-miR-4715-5p,
hsa-miR-6846-5p, hsa-miR-18a-3p, hsa-miR-4294, hsa-miR-4314, hsa-miR-4743-5p, hsa-let-7f-5p, hsa-miR-4737, hsa-miR-6515-3p, hsa-miR-6502-3p, hsa-miR-4309, hsa-miR-376c-3p, hsa-miR-4465, hsa-miR-601, hsa-miR-3941, hsa-miR-4804-3p, hsa-miR-616-3p, hsa-miR-522-3p, hsa-miR-4670-5p, hsa-miR-6073, hsa-miR-3126-5p, hsa-miR-5691, hsa-miR-323a-3p, hsa-miR-4670-3p, hsa-miR-1303, hsa-miR-144-5p,
hsa-miR-3117-3p, hsa-miR-1294, hsa-miR-3692-5p, hsa-miR-6794-5p, hsa-miR-3129-3p, hsa-miR-548ar-5p, hsa-miR-1267, hsa-miR-6773-3p, hsa-miR-3144-3p, hsa-miR-450a-1-3p, hsa-miR-647, hsa-let-7c-3p, hsa-miR-3689f, hsa-miR-181b-5p, hsa-miR-4491, hsa-miR-4495, hsa-miR-4652-3p, hsa-miR-610, hsa-miR-6792-5p, hsa-miR-3199, hsa-miR-5090, hsa-miR-10a-5p, hsa-miR-7843-3p, hsa-miR-3689c, hsa-miR-203a-5p,
hsa-miR-4720-3p, hsa-miR-891a-3p, hsa-miR-3180, hsa-miR-4781-5p, hsa-miR-6875-5p, hsa-miR-548ad-5p, hsa-miR-1268a, hsa-miR-5694, hsa-miR-3125, hsa-miR-150-5p, hsa-miR-509-3p, hsa-miR-4751, hsa-miR-452-5p, hsa-miR-297, hsa-miR-649, hsa-miR-6811-3p, hsa-miR-4451, hsa-miR-579-3p, hsa-miR-4271, hsa-miR-3688-3p, hsa-miR-3193, hsa-miR-1914-5p, hsa-miR-509-5p, hsa-miR-658, hsa-miR-3171,
hsa-miR-505-3p, hsa-miR-433-5p, hsa-miR-4504, hsa-miR-422a, hsa-miR-5196-3p, hsa-miR-5682, hsa-miR-3150b-3p, hsa-miR-654-5p, hsa-miR-3943, hsa-miR-5583-3p, hsa-miR-892b, hsa-miR-642b-3p, hsa-miR-3660, hsa-miR-6804-3p, hsa-miR-3681-5p, hsa-miR-4789-5p, hsa-miR-548ah-3p, hsa-miR-101-5p, hsa-miR-103b, hsa-miR-3919, hsa-miR-639, hsa-miR-4785, hsa-miR-6843-3p, hsa-miR-6783-3p, hsa-miR-3977,
hsa-miR-760, hsa-miR-499a-3p, hsa-miR-5001-3p, hsa-miR-552-3p, hsa-miR-6869-3p, hsa-miR-3907, hsa-miR-4424, hsa-miR-605-5p, hsa-miR-3974, hsa-miR-769-3p, hsa-miR-558, hsa-miR-193b-5p, hsa-miR-4711-5p, hsa-miR-6845-3p, hsa-miR-212-5p, hsa-miR-4742-3p, hsa-miR-6792-3p, hsa-miR-6838-5p, hsa-miR-3190-5p, hsa-miR-378d, hsa-miR-6805-3p, hsa-miR-380-5p, hsa-miR-557, hsa-miR-199a-5p, hsa-miR-7153-5p,
hsa-miR-6877-5p, hsa-miR-8084, hsa-miR-4686, hsa-miR-6837-3p, hsa-miR-4694-5p, hsa-miR-502-3p, hsa-miR-3160-5p, hsa-miR-4798-5p, hsa-miR-7854-3p, hsa-miR-30e-3p, hsa-miR-6852-3p, hsa-miR-1227-3p, hsa-miR-6806-3p, hsa-miR-4683, hsa-miR-933, hsa-miR-6797-3p, hsa-miR-4776-3p, hsa-miR-125b-2-3p, hsa-miR-146a-3p, hsa-miR-6864-5p, hsa-miR-185-5p, hsa-miR-7151-5p, hsa-miR-383-3p, hsa-miR-764, hsa-miR-378c,
hsa-miR-770-5p, hsa-miR-3150b-5p, hsa-miR-6129, hsa-miR-6802-5p, hsa-miR-644a, hsa-miR-196a-3p, hsa-miR-6874-5p, hsa-miR-6802-3p, hsa-miR-548ax, hsa-miR-506-5p, hsa-miR-889-5p, hsa-miR-20a-5p, hsa-miR-6510-5p, hsa-miR-372-5p, hsa-miR-4474-5p, hsa-miR-889-3p, hsa-miR-4648, hsa-miR-4687-3p, hsa-miR-6824-5p, hsa-miR-873-5p, hsa-miR-4457, hsa-miR-22-3p, hsa-miR-6079, hsa-miR-1263, hsa-miR-6509-5p,
hsa-miR-500b-5p, hsa-miR-142-3p, hsa-miR-6823-5p, hsa-miR-1295b-3p, hsa-miR-1243, hsa-miR-19b-3p, hsa-let-7c-5p, hsa-miR-6881-3p, hsa-miR-5590-5p, hsa-miR-3179, hsa-miR-6772-3p, hsa-miR-518b, hsa-miR-615-3p, hsa-miR-3667-3p, hsa-miR-548am-3p, hsa-miR-15a-5p, hsa-miR-7846-3p, hsa-miR-5683, hsa-miR-4640-5p, hsa-miR-891a-5p, hsa-miR-593-3p, hsa-miR-342-3p, hsa-miR-1915-3p, hsa-miR-548av-5p, hsa-miR-4775,
hsa-miR-3065-5p, hsa-miR-330-5p, hsa-miR-143-3p, hsa-miR-617, hsa-miR-326, hsa-miR-6810-3p, hsa-miR-6715b-3p, hsa-miR-8061, hsa-miR-4758-5p, hsa-miR-6499-5p, hsa-miR-3680-3p, hsa-miR-1288-5p, hsa-miR-548v, hsa-miR-7159-3p, hsa-miR-6878-5p, hsa-miR-6759-3p, hsa-miR-181d-3p, hsa-miR-4519, hsa-miR-1275, hsa-miR-147b-3p, hsa-miR-6732-5p, hsa-miR-4757-5p, hsa-miR-4634, hsa-miR-511-3p, hsa-miR-4744,
hsa-miR-1273h-5p, hsa-miR-4524b-3p, hsa-miR-6734-3p, hsa-miR-4264, hsa-miR-564, hsa-miR-4536-3p, hsa-miR-4632-5p, hsa-miR-6507-3p, hsa-miR-3190-3p, hsa-miR-887-5p, hsa-miR-19b-2-5p, hsa-miR-24-3p, hsa-miR-652-3p, hsa-miR-3152-5p, hsa-miR-6751-5p, hsa-miR-3918, hsa-miR-6834-3p, hsa-miR-1245b-3p, hsa-miR-4651, hsa-miR-765, hsa-miR-181a-2-3p, hsa-miR-6862-5p, hsa-miR-6866-5p, hsa-miR-4252, hsa-miR-6128,
hsa-miR-497-3p, hsa-miR-449b-5p, hsa-miR-6774-3p, hsa-miR-3159, hsa-miR-1260b, hsa-miR-4445-5p, hsa-miR-184, hsa-miR-6739-3p, hsa-miR-185-3p, hsa-miR-3184-5p, hsa-miR-613, hsa-miR-148b-5p, hsa-miR-5100, hsa-miR-6514-5p, hsa-miR-4741, hsa-miR-2392, hsa-miR-5092, hsa-miR-138-1-3p, hsa-miR-6872-5p, hsa-miR-432-3p, hsa-miR-4322, hsa-miR-3684, hsa-miR-7974, hsa-miR-4440, hsa-miR-548b-3p,
hsa-miR-3189-3p, hsa-miR-6069, hsa-miR-19a-3p, hsa-miR-6837-5p, hsa-miR-8068, hsa-miR-4667-3p, hsa-miR-16-5p, hsa-miR-34b-5p, hsa-miR-6742-3p, hsa-miR-6769a-3p, hsa-miR-6512-3p, hsa-miR-8062, hsa-miR-6086, hsa-miR-4435, hsa-miR-3978, hsa-miR-6777-5p, hsa-miR-4498, hsa-miR-6835-3p, hsa-miR-583, hsa-miR-93-5p, hsa-miR-6743-3p, hsa-miR-4709-5p, hsa-miR-6799-5p, hsa-miR-676-5p, hsa-miR-885-5p,
hsa-miR-181d-5p, hsa-miR-3201, hsa-miR-4274, hsa-miR-548ay-3p, hsa-miR-548g-3p, hsa-miR-367-5p, hsa-miR-3975, hsa-miR-548aq-3p, hsa-miR-3909, hsa-miR-210-3p, hsa-miR-892c-5p, hsa-miR-526a-5p, hsa-miR-548ae-5p, hsa-miR-1266-3p, hsa-miR-6856-3p, hsa-miR-3137, hsa-miR-548ap-5p, hsa-miR-2052, hsa-miR-4529-3p, hsa-miR-664b-5p, hsa-miR-518c-5p, hsa-miR-6787-5p, hsa-miR-1199-5p, hsa-miR-510-5p, hsa-miR-4742-5p,
hsa-miR-192-5p, hsa-miR-6773-5p, hsa-miR-152-5p, hsa-miR-670-5p, hsa-miR-365a-3p, hsa-miR-3945, hsa-miR-128-3p, hsa-miR-4672, hsa-miR-5684, hsa-miR-873-3p, hsa-miR-4480, hsa-miR-106b-3p, hsa-miR-4487, hsa-miR-1296-5p, hsa-miR-5588-5p, hsa-miR-4453, hsa-miR-6892-5p, hsa-miR-98-5p, hsa-miR-3691-3p, hsa-miR-6848-3p, hsa-miR-632, hsa-miR-30a-5p, hsa-miR-5695, hsa-miR-8076, hsa-miR-5739,
hsa-miR-1286, hsa-miR-6808-3p, hsa-miR-3678-3p, hsa-miR-455-3p, hsa-miR-130b-3p, hsa-miR-6832-3p, hsa-miR-3120-3p, hsa-miR-608, hsa-miR-4524b-5p, hsa-miR-627-5p, hsa-miR-6515-5p, hsa-miR-3913-3p, hsa-miR-4305, hsa-miR-3664-5p, hsa-miR-2117, hsa-miR-4717-3p, hsa-miR-302c-3p, hsa-miR-376b-3p, hsa-miR-371b-3p, hsa-miR-548bb-3p, hsa-miR-1827, hsa-miR-8069, hsa-miR-145-5p, hsa-miR-1468-3p, hsa-miR-3622a-5p,
hsa-miR-381-5p, hsa-miR-383-5p, hsa-miR-95-3p, hsa-miR-5704, hsa-miR-6806-5p, hsa-miR-4712-5p, hsa-miR-7153-3p, hsa-miR-4782-5p, hsa-let-7b-3p, hsa-miR-1236-3p, hsa-miR-302f, hsa-miR-6734-5p, hsa-miR-4517, hsa-miR-6883-3p, hsa-miR-219a-2-3p, hsa-miR-629-3p, hsa-miR-4478, hsa-miR-6726-5p, hsa-miR-340-5p, hsa-miR-4289, hsa-miR-6857-5p, hsa-miR-637, hsa-miR-518f-5p, hsa-miR-361-5p, hsa-miR-4652-5p,
hsa-miR-6822-5p, hsa-miR-4695-3p, hsa-miR-6165, hsa-miR-612, hsa-miR-544b, hsa-miR-155-3p, hsa-miR-4477a, hsa-miR-5088-3p, hsa-miR-328-3p, hsa-miR-4766-5p, hsa-miR-92a-2-5p, hsa-miR-6893-3p, hsa-miR-6836-5p, hsa-miR-329-5p, hsa-miR-4649-3p, hsa-miR-146b-5p, hsa-miR-30b-3p, hsa-miR-219b-3p, hsa-miR-195-3p, hsa-miR-7154-5p, hsa-miR-329-3p, hsa-miR-129-2-3p, hsa-miR-548a-3p, hsa-miR-6822-3p, hsa-miR-888-5p,
hsa-miR-4753-5p, hsa-miR-4755-5p, hsa-miR-2113, hsa-miR-513c-3p, hsa-miR-577, hsa-miR-155-5p, hsa-miR-4638-5p, hsa-miR-548o-5p, hsa-miR-1251-5p, hsa-miR-6895-5p, hsa-miR-4721, hsa-miR-548ao-3p, hsa-miR-532-3p, hsa-miR-1261, hsa-miR-5680, hsa-miR-548an, hsa-miR-136-5p, hsa-miR-4677-3p, hsa-miR-3915, hsa-miR-296-5p, hsa-miR-5696, hsa-miR-6749-5p, hsa-miR-4729, hsa-miR-411-5p, hsa-miR-6500-3p,
hsa-miR-4523, hsa-miR-1470, hsa-miR-4700-5p, hsa-miR-634, hsa-miR-6819-5p, hsa-miR-4784, hsa-miR-6501-5p, hsa-miR-6506-5p, hsa-miR-7114-5p, hsa-miR-3194-3p, hsa-miR-6733-3p, hsa-miR-3170, hsa-miR-144-3p, hsa-miR-135a-5p, hsa-miR-520c-3p, hsa-miR-7156-5p, hsa-miR-450a-5p, hsa-miR-483-3p, hsa-miR-1279, hsa-miR-6865-3p, hsa-miR-6878-3p, hsa-miR-373-5p, hsa-miR-4717-5p, hsa-miR-1233-5p, hsa-miR-877-3p,
hsa-miR-1229-5p, hsa-miR-5687, hsa-miR-5572, hsa-miR-6742-5p, hsa-miR-5192, hsa-miR-7704, hsa-miR-3162-5p, hsa-miR-6828-5p, hsa-miR-1322, hsa-miR-4762-5p, hsa-miR-599, hsa-miR-4301, hsa-miR-6835-5p, hsa-miR-4463, hsa-miR-548az-5p, hsa-miR-6873-3p, hsa-miR-3117-5p, hsa-miR-6740-3p, hsa-miR-3663-3p, hsa-miR-4296, hsa-miR-3148, hsa-miR-523-5p, hsa-miR-8059, hsa-miR-127-5p, hsa-miR-4701-3p,
hsa-miR-3663-5p, hsa-miR-4662a-5p, hsa-miR-6078, hsa-miR-2467-5p, hsa-miR-4709-3p, hsa-miR-450a-2-3p, hsa-miR-4323, hsa-miR-5583-5p, hsa-miR-6817-5p, hsa-miR-6858-5p, hsa-miR-142-5p, hsa-miR-759, hsa-miR-6850-3p, hsa-miR-1539, hsa-miR-6511a-3p, hsa-miR-6879-3p, hsa-miR-3646, hsa-miR-3156-3p, hsa-miR-1229-3p, hsa-miR-1269a, hsa-miR-128-1-5p, hsa-miR-338-3p, hsa-miR-526b-3p, hsa-miR-454-3p, hsa-miR-424-5p,
hsa-miR-6889-3p, hsa-miR-563, hsa-miR-26a-2-3p, hsa-miR-4708-5p, hsa-miR-219a-5p, hsa-miR-4673, hsa-miR-28-3p, hsa-miR-3648, hsa-miR-206, hsa-miR-3913-5p, hsa-miR-379-3p, hsa-miR-4661-5p, hsa-miR-4637, hsa-miR-103a-2-5p, hsa-miR-6088, hsa-miR-7152-3p, hsa-miR-496, hsa-miR-4485-5p, hsa-miR-30c-5p, hsa-miR-1231, hsa-miR-4446-5p, hsa-miR-520a-5p, hsa-miR-664b-3p, hsa-miR-2054, hsa-miR-6516-3p,
hsa-miR-6854-5p, hsa-miR-28-5p, hsa-miR-1234-3p, hsa-miR-5008-3p, hsa-miR-4724-5p, hsa-miR-4524a-3p, hsa-miR-640, hsa-miR-431-5p, hsa-miR-587, hsa-miR-4467, hsa-miR-6077, hsa-miR-6888-3p, hsa-miR-3686, hsa-miR-6504-3p, hsa-miR-4712-3p, hsa-miR-5692a, hsa-miR-6763-3p, hsa-miR-1295a, hsa-miR-4714-3p, hsa-miR-450b-3p, hsa-miR-6795-3p, hsa-miR-3614-5p, hsa-miR-4266, hsa-miR-6753-5p, hsa-miR-6778-3p,
hsa-miR-198, hsa-miR-488-3p, hsa-miR-34c-5p, hsa-miR-626, hsa-miR-4492, hsa-miR-4268, hsa-miR-5590-3p, hsa-miR-4486, hsa-miR-8058, hsa-miR-514b-3p, hsa-miR-6859-3p, hsa-miR-4689, hsa-miR-3973, hsa-miR-6503-5p, hsa-miR-4800-3p, hsa-miR-6801-3p, hsa-miR-4732-3p, hsa-miR-7973, hsa-let-7f-2-3p, hsa-miR-487b-3p, hsa-miR-34a-5p, hsa-miR-6757-3p, hsa-miR-6846-3p, hsa-miR-4707-3p, hsa-miR-92b-5p,
hsa-miR-598-5p, hsa-miR-642a-5p, hsa-miR-2278, hsa-miR-603, hsa-miR-7110-5p, hsa-miR-4527, hsa-miR-95-5p, hsa-miR-3689b-3p, hsa-miR-4500, hsa-miR-3934-5p, hsa-miR-6847-3p, hsa-miR-4752, hsa-miR-369-3p, hsa-miR-1301-3p, hsa-miR-6089, hsa-miR-541-5p, hsa-miR-4676-5p, hsa-miR-548au-5p, hsa-miR-4645-3p, hsa-miR-1281, hsa-miR-1305, hsa-miR-514a-3p, hsa-miR-1321, hsa-miR-504-3p, hsa-miR-8074,
hsa-miR-188-5p, hsa-miR-1180-3p, hsa-miR-4442, hsa-miR-4772-5p, hsa-miR-6884-3p, hsa-miR-1910-5p, hsa-miR-3605-5p, hsa-miR-2681-3p, hsa-miR-23b-3p, hsa-miR-5699-5p, hsa-miR-4438, hsa-miR-761, hsa-miR-1292-5p, hsa-miR-21-5p, hsa-miR-8052, hsa-miR-4735-5p, hsa-miR-1208, hsa-miR-3924, hsa-miR-382-3p, hsa-miR-520c-5p, hsa-miR-4466, hsa-miR-1911-5p, hsa-miR-3202, hsa-miR-493-5p, hsa-miR-6796-5p,
hsa-miR-4731-3p, hsa-miR-449b-3p, hsa-miR-6861-3p, hsa-miR-122b-3p, hsa-miR-5586-3p, hsa-miR-6786-3p, hsa-miR-16-1-3p, hsa-miR-4716-5p, hsa-miR-6851-3p, hsa-miR-1278, hsa-miR-3658, hsa-miR-409-3p, hsa-miR-518c-3p, hsa-miR-4736, hsa-miR-191-3p, hsa-miR-4501, hsa-miR-921, hsa-miR-4696, hsa-miR-1179, hsa-miR-580-5p, hsa-miR-4768-3p, hsa-miR-5010-3p, hsa-miR-3714, hsa-miR-6511b-5p, hsa-miR-29b-3p,
hsa-miR-615-5p, hsa-miR-1253, hsa-miR-3976, hsa-miR-767-3p, hsa-miR-345-3p, hsa-miR-562, hsa-miR-4789-3p, hsa-miR-519d-5p, hsa-miR-628-3p, hsa-miR-6741-3p, hsa-miR-320d, hsa-miR-3167, hsa-miR-6774-5p

microRNA set: negative regulation of transcription by RNA polymerase II (GO:0000122)
